Organism: Canis lupus familiaris
Source: Gene Ontology annotations
Aspect: molecular function
Evidence codes: IEA electronic annotation

Genes annotated directly: enables, IEA (4):
UCK2, UCK1, UCKL1, DCK

GO term: cytidine kinase activity
Catalysis of the reaction: ATP + cytidine = ADP + CMP.
Identifier: GO:0043771
Parent terms: is a nucleoside kinase activity
